# E2F5 (E2F transcription factor 5)

Organism: Homo sapiens
Source: ChEA3, ReMap ChIP-seq library
Content: genes near the strongest ChIP-seq peaks of the factor, merged over experiments

Putative targets (1446):
RASIP1, TRIB3, ZMYND8, MAMSTR, IZUMO1, LINC01816, LYL1, DLGAP1-AS2, RNU6-560P, DDIT4-AS1, DDIT4, FADS1, COX20, LAPTM5, DLGAP1-AS1, C10orf105, KHK, KCNH2, FUT1, FGF21, ADAMTS14, STAT5A, UBAC1, RNU1-108P, MRPL48,
ST3GAL2, MIR3190, YPEL3, TBX6, BLOC1S4, HNRNPU, RNU1-52P, VSIR, EMILIN1, NRSN2-AS1, RTN4, RNVU1-34, CBFA2T3, BBC3, RNU6-23P, NOS3, PDIK1L, NRSN2, MRFAP1L1, PPP1R15A, GDF15, MIR6855, ANP32B, MIR3189, PIM1,
F2RL3, PCBP1-AS1, MAD2L1BP, GTPBP2, LINC00996, EPB41, CYTL1, PLEKHA4, TRMT1, PAPPA-AS1, MIR1908, LINC01287, NACC1, SLAMF6, LINC01768, CHD4, LRRC25, TMEM214, LINC01484, H2AX, FCSK, BHLHE40-AS1, FPR3, BHLHE40, TPGS1,
GDPD3, MIR223, OST4, TEX14, C2CD2L, ABALON, NPRL2, CYB561D2, RAD51C, EFNA4, PLAAT4, EFNA3, RAB6A, MIR4309, FPR1, ZMYND10, HMBS, BCL2L1, FBXL19, FBXL19-AS1, MIR7152, PTBP1, CCDC88B, WEE1, ZNF175,
EXOSC9, LINC02323, TMEM115, RASSF1, ZMYND10-AS1, MIR7155, RNF187, RBCK1, ZSCAN22, PRCC, RASSF1-AS1, CERS6-AS1, TARBP1, NOSTRIN, MIR4745, ERVK3-1, PRDX1, CCDC163, STAT5B, MMACHC, RNU7-103P, SSBP4, MADCAM1, TULP2, LINC01094,
HDGF, CEACAM18, MAPK3, DPAGT1, PHF19, NUCB1, MRPL24, SERPINE1, SNHG32, AP1S1, PCBP1, SNORD48, ZNF615, RN7SL668P, MIR3187, SNORD52, PTPRH, MUS81, TMEM235, ZC3HAV1, HEMGN, AGBL5, MIR4653, MRPS25, PRG2,
RNY4P16, SERP2, RSPH9, HSPA1B, ANKRD61, SNORA80D, TPX2, CFL1, HSPA5, THAP11, AGBL5-IT1, SIGLEC6, SLC25A37, MIR4750, LINC01354, MIR4420, TUSC2, TUSC8, RNU6-152P, INTS9, PCSK6-AS1, JADE1, HMBOX1, UNK, SUMO2,
SIPA1L3, WDR87, LINC01132, MIR4738, PGP, PPP4C, GTF2I, PLPPR3, CARD8-AS1, CARD8, CDCA3, USP5, SIGLEC12, ZNF280D, ZNF688, CDK5, PTMA, MIR4706, FCHSD2, CANT1, HSCB, H3-3B, LMNB1, CCNA2, MIR4732,
AGBL5-AS1, MIR144, MCM3, LMNB1-DT, VGF, MIR451A, GIMAP8, GSK3A, RN7SL835P, ZBTB14, CHEK2, NAV2-AS3, RNF144A, NUTF2, SAT1, NPAS4, RNA5SP404, LINC01992, TMSB4X, SLC4A2, C21orf58, RNU6-1219P, TMEM245, XYLT2, EHD1,
RMND5B, CTF1, RNY3P11, LHX3, BIRC5, PCNT, SUMO3, UBE2F, ZNF331, MIR6806, UBE2F-SCLY, ABHD5, H2BC11, H2AC11, FUZ, C12orf76, LINC02212, MED25, MIR1244-1, RPS6KA4, LINC01413, CCDC174, RNU7-107P, TMEM86B, H2AC7,
H2BC7, H4C5, C10orf95, CENPT, OAZ1, MAT2A, SPTAN1, COQ5, BRICD5, AZU1, JSRP1, RNF213, ST6GAL1, PPP1R12B, UBE2T, GRASLND, C10orf95-AS1, MIR422A, MIR6804, ANO10, WIPI1, MIR192, EDARADD, SLC68A1, RNU6-543P,
LINC01993, RNF10, MIR194-2, E2F3, RNA5SP493, BCL7C, PHF21A, LINC01818, FGGY, NEU1, FAM222B, NFE2, COPZ1, USP48, H4C9, RNU5D-1, ERAL1, KIF2C, USP4, BIN2, AKT1S1, NFATC3, H3C4, PNKP, OPN3,
GAPVD1, PHF13, VPS11, HDC, EEF2K, LARS1, SYT3, C19orf81, RNU6-565P, TBC1D17, HYAL2, KCNMB2, MIR4672, ABCA9, PRG3, BTG2-DT, BTG2, AKIRIN2, ATP5F1E, TESK2, MIR762, KLHL21, DOLPP1, REXO1, TIMELESS,
PNPLA6, SBK1, MIR194-2HG, LSM10, ADAM15, EXOSC2, FTL, RN7SL823P, ADAMTS4, CDCP1, DNAJC17, NANS, LINC01344, C6orf47, C6orf47-AS1, CSNK2B, ZNF350, EMID1, CXCL3, ZDHHC14, BAG6, ZFYVE19, STK32B, PDE3B, STK40,
PSMA1, ZNF785, GPANK1, UQCR10, APOM, ZMAT5, EIF4H, ZNF764, RN7SL851P, RN7SL470P, TH2LCRR, IL13, MITF, KCNN4, SYCE2, MIR5695, FARSA-AS1, SCGB1A1, NDUFS2, FARSA, TUBB1, PRDX5, TRMT112, SACK1A, RNU4-7P,
ZC3H7B, CYRIB, RANGAP1, LGALS12, MIR6854, RNU6-919P, CLCN6, HMGN2, ASIC4, ACTN4, TRMO, RHOBTB3, PPP1R35, ZCWPW1, MEPCE, RAB31, MIR6802, KLHDC4, CCDC9, HSPG2, UBE2G2, LINC01424, NAGLU, REN, NFKBIB,
E4F1, SIRT2, ZNF614, MKNK2, SLC6A19, S100P, MTHFR, TSNAXIP1, RN7SL39P, RANBP10, CMBL, SCAT1, ZKSCAN3, CDK5RAP1, ARAP1, MIR4692, STARD10, WSCD2, SNX32, LINC00243, RNA5SP449, RN7SL862P, RAP1GAP, SLC25A19, MIF4GD,
ZBTB38, UCA1-AS1, UCA1, BRSK1, ENG, HMX3, HMX2, MBOAT1, NALF1, FMC1-LUC7L2, PPRC1, BUB3, CGREF1, CALR, NOLC1, AIMP2, MZF1, LUC7L2, PXT1, KCTD20, PPOX, MAPKAPK3, OR52A5, PMS2, C1orf116,
CD84, MAP1LC3B2, ZNF787, ZNF444, ETV1, FBXO48, CISH, RNU6-1114P, RNU4-27P, HSPBP1, ARSD-AS1, TRIM63, LINC01836, LINC01485, APLF, ASIC3, MIR6515, FAM187B, PTP4A2, FMC1, HOMEZ, BCL2L2, ZSCAN31, MIR6803, VPS13D,
LINC01585, FUT2, MIR4632, LY6G5B, PAN2, IL23A, CIAO2A, TLCD1, SNORD42B, SNORD4A, SNORD42A, SNORD4B, NEK8, CNPY2, SMARCD2, FTSJ3, PSMC5, MLST8, DRAM2, MIR7-3, SLC4A1, GALM, SNX1, MIR6750, LINC01732,
FEM1A, ZNF613, UBA6-DT, ZNF649, DAPK2, KIF22, UBA6, MKNK1-AS1, DENND4A, FCER1G, ADGRG3, L1CAM, RINL, KCNAB1-AS1, ERF, RPL23A, LINC00880, H1-2, TOR1A, DHCR24, MIR7-3HG, CEPT1, PFKFB2, SIGLEC8, MCOLN1,
H2BC3, H2AC4, H3C3, MAZ, MIR4655, RNU7-171P, SLC9A1, H3C2, ACTB, SYT5, PPP1R14D, P2RX7, MTFR2, HSPA1A, PPP1R3E, APOA2, TOMM40L, PTRHD1, LINC02028, MIR6746, GNB3, TXNDC2, MIR5194, THRAP3, C1QTNF1,
CENPO, MACC1, LPAR5, PYGL, RAB34, LINC02367, HSPA1L, C9orf78, H2BC12, RACGAP1, RNU6-218P, DCST1-AS1, LINC00858, LINC01988, CORO7, DNAJA3, RNU6-487P, IFITM3, CYB561D1, H4C4, AMIGO1, H2AC12, PLAAT2, FADS2, ZNF683,
SH3GL1, MIR5187, C17orf58, ZBED11, USP20, FBXL5, CELA1, SLC30A2, LINC01700, TMEM258, TRAF4, RAD23A, USP21, GPX1, CENPA, SLC35F6, CHD7, ATXN7L2, MIR3143, RN7SL507P, MIR6800, RNU5F-1, TK1, AFMID, MRPL27,
EME1, AK1, EFEMP2, FEN1, NCOR1, PIGL, MIR5010, RNU5F-4P, DENND5B, SLC2A1, SLC2A1-DT, PPP6R1, LINC02481, BCAS4, RNU1-2, RN7SL200P, MIR611, RNU7-181P, ATP8A2, ISG20L2, RN7SL309P, KAT5, HERC1, SLC43A3, RNA5SP241,
ADNP, ADNP-AS1, RNASEH2C, LAGE3, PLXNA3, UBL4A, GMPR, MIR153-1, IL4, SLC17A7, B4GALT3, METTL25B, HINFP, SEC24C, POFUT4, MIR3659, DNAJB2, H2AC17, H3C12, H4C13, H3C11, H1-5, H2AC16, H2BC17, JPT1,
PRKCG, H2BC8, CIMAP1D, ZNF114, DENND5B-AS1, NAPEPLD, MIR6749, CHAF1A, RNU6-918P, H2AC8, TMEM187, MIR3202-1, ZNF852, ASPRV1, RBSN, UBE2S, TUBA4A, TPI1, CCDC124, RN7SL444P, ZNF687, SCG3, EIF2AK1, BAX, ZNF358,
FLOT2, PCBD2, DERL1, TBC1D31, RXRA, CACNG7, DNAI2, HYOU1, HCFC1, PEAK3, PTPRN, GALNT12, ARK2N, TXNDC15, AVPR2, FZD5, RBM27, STMN3, GMEB2, MHENCR, RTEL1, HYAL1, BCL2L2-PABPN1, N4BP3, MPND,
VPS35L, CCP110, CFLAR-AS1, RNU7-45P, MIR4321, BRD4, DRC7, RAB13, JTB, SLC39A1, MIR6737, CREB3L4, XXYLT1-AS2, RN7SL494P, RHOH, STAP2, THAP3, CRTC2, RN7SL128P, RPS27, LINC01703, SOX12, MFAP3L, IPO13, DPH2,
ATP6V0B, B4GALT2, ZG16, FASN, DUS1L, PRELID3B, RTEL1-TNFRSF6B, FAM110D, H4C2, VMP1, MIR6088, CMTR1, HINT3, MRPL40, UFC1, KLF16, ACOT9, TPBGL, RNY1P12, ZBTB11-AS1, MIR1237, C3orf86P, DAXX, ZBTB22, TAPBP,
RGL2, WDR46, MIR6834, MIR146B, CBARP, TOR1B, RN7SL36P, SLC44A4, ZBTB11, ATP5F1D, PRRT2, C1QTNF1-AS1, CDC34, DEDD, PTRH2, PTH2, GFY, PFDN6, LINC02213, LIN28A, POLH-AS1, PPP1R13L, POLR1G, ARSD, AMH,
RNU6-194P, CXCL2, SHLD1, C1D, PTOV1-AS2, PTOV1-AS1, PTOV1, MIR4749, GDE1, EPHB4, RN7SL750P, SLC12A9, HMGB2, DHRS13, SAP30, RNU7-26P, KNCN, RNU6-950P, RBKS, KDELR1, TMEM143, SYNGR4, GRIN2D, STING1, RBBP5,
RNA5SP112, CYRIA, CORO7-PAM16, SNHG5, SNORD50B, SYNCRIP, GGA3, HCFC1-AS1, MORN3, RN7SL502P, GEN1, DMXL2, HNRNPA2B1, SLC10A3, BABAM2, TBC1D22B, ALDH16A1, MDM2, TNFRSF8, ANKS6, ZNF23, ZNF747, PIH1D1, TMEM217, MIR6816,
DGCR8, MIR3618, MIR1306, RANBP1, CASKIN1, KCNN1, PRTFDC1, SNORD3J, HNRNPF, TRMT2A, MRPS7, CBX3, PTPN18, PROCA1, MXI1, GADD45GIP1, ABHD1, LRRC8B, MIR765, LRRC71, ANKRD9, MIR6873, LINC01353, GALK1, EHMT2-AS1,
RHOA-IT1, VMA22, PRF1, ASIC1, GMPPA, P4HB, PPP1R27, MCRIP1, IMP4, ILRUN, FOSL2, CTSZ, ALDOA, ZBTB12, EHMT2, C2, PRC1-AS1, OSBPL10, EMC3, FANCD2, ASXL1, CTSW, LINC02570, CLIP1-AS1, ESRRA,
SHISA7, SCARNA11, HNRNPA1, LMOD3, CBX5, APBA3, RCCD1, NLK, LINC01904, MMD, PEX11G, RN7SL649P, PLEKHF2, GPR19, CDKN1B, ATG9B, ABCB8, LSR, RPP25, SCAMP5, CMSS1, HSPB6, U2AF1L4, IGFLR1, KMT2B,
PSENEN, LIN37, PROSER3, EEF1A1, PPCDC, TOP3B, RNA5SP468, APOLD1, CUEDC2, CPLANE2, PRC1, DNASE1L2, ADSL, RNU6-777P, ISYNA1, CCER2, NFAM1, CRYBG2, MIR1288, FANCA, SPIRE2, MRPL54, DFFA, CORT, PEX14,
CENPS, KLHL6-AS1, NRBF2, RNU4-25P, HSD17B14, LINC00926, HSD17B1, TNFAIP3, NAT16, ATF5, CENPS-CORT, RNU6-436P, ZNF140, PAGR1, LSM2, ZNF84, SPMIP3, IFNAR1, LRRC23, A1BG-AS1, FLT3LG, LINC00881, KISS1, FANCC, FLYWCH2,
FLYWCH1, GSTM3, GLYAT, RN7SKP91, SPATA9, OPLAH, EXOSC4, MIR6847, GPAA1, CYC1, MAF1, RPL13A, MIR6858, NPRL3, FASTK, GCHFR, C15orf62, LDB1, H4C1, CIC, KIR3DX1, SYNJ2-IT1, RNU6-491P, RNU6-752P, H3C6,
MIR6780A, IL4I1, ST6GALNAC2, SNHG16, SNORD1C, SNORD1B, SNORD1A, GPRC5C, NUP62, CATSPERZ, EPS8L3, ETNK2, MIR4276, NUP85, TBC1D2, HYAL3, NAA80, IFRD2, ERCC1, FOSB, PXMP4, ZNF341, E2F1, SPC25, G6PC2,
DAND5, RNA5SP296, LINC02136, PRDM12, MAPRE3, RNU6-317P, ORAI3, RN7SL218P, RNA5SP236, LINC02577, TXLNA, NPPB, GYS1, H3C1, BCR, ANKRD60, RUVBL2, ACTR1A, AP3B2, P3H3, TRAF1, RNA5SP448, EZH1, ZNF526, NENF,
RARRES2, ACTR3C, LRRC61, ZBED10P, REPIN1, DEDD2, OR51B4, MIDN, RN7SL697P, NPTXR, CBX6, MZF1-AS1, RNU6-519P, UBE2V2, CHCHD1, UBE2M, NUCB1-AS1, MIR590, MIR6799, RNU2-62P, SHKBP1, PGPEP1, NR1I3, LGALS8-AS1, LGALS8,
HFE, H4C3, HNRNPL, KAT7, LDLRAD2, IFT56, CMPK2, SGK1, SNORD32A, HIRA, USF2, SUFU, MCM4, PRKDC, AMMECR1-IT1, RNU5B-3P, YPEL1, PHF12, PIPOX, AURKA, CSTF1, CASS4, LY6G5C, NHP2, LINC00173,
SAXO5, SYT7, WDR97, TMUB1, C22orf39, RNVU1-32, BTBD2, FAM117A, SLC30A1, ZFP36L2, ARID4A, VRK1, IMPACT, PTP4A3, TOR2A, SASS6, ZNF268, MSANTD3, AUNIP, RPF1, PXN, METTL26, ZNF236, ELF4, SRSF4,
DBF4B, SPC24, PTAR1, TMEM59, IPO8, TRPM7, C5orf34, ZFP37, PEX26, BRCA2, ZBTB46, ASPH, BICDL1, SRCIN1, PAFAH2, DTWD1, TMEM145, THAP4, PRKD3, SYNGR1, LYSMD1, CDCA8, CCDC90B, EMSY, SETMAR,
TMEM33, TMEM70, RNF167, ATAD5, MTF2, REXO2, SLC7A7, C19orf44, CEP290, BARHL1, ARV1, SYMPK, UPF1, PRPF31, KPNA1, NUP54, LIFR-AS1, FZD3, ARPC2, NCAPG2, SRRM3, DHRSX, RAD54L, ALG6, RAD51B,
DYNC1I2, HIKESHI, MRPL46, AURKB, CDC40, SNX10, SYP, DRC10, SMIM30, PPIH, ZW10, ACAD8, KNL1, MAU2, DTNB, ZNF644, NUP37, COA3, KIF15, GATB, TTC33, LRRC20, RPS6KB2, METTL4, DENND1A,
STIL, ALKBH8, NDC80, ZWINT, TIMM21, CALM3, LINC01547, ENOX2, CPAP, TRAK2, SMARCAL1, CBX7, GNB4, RNA5SP324, RNF130, SPRYD4, PNKD, PNISR, GEMIN8, TSLIG1, MINDY2, RPGRIP1L, LZTR1, LHFPL5, NTHL1,
TM9SF4, ADAM9, RGS5, PCID2, GSPT1, HP1BP3, LAMTOR2, DDX55, ADAT1, CRAMP1, YIF1B, SGO1, PARPBP, CLPB, LUC7L, FASTKD1, AP2M1, SLC7A6OS, YEATS2, RRM1, MIR5093, RPL27, FAM168B, BRD9, TPH2,
PRR14, PEX3, CCAR2, GNB1, TADA2A, PDCD10, VPS50, ORMDL3, C19orf38, UBA5, TMEM268, IQGAP3, TRIR, FAM110A, CTCF, FYCO1, MEF2C-AS1, TMED9, ZFYVE1, BLM, HROB, SNORD33, RAB29, DARS2, KBTBD7,
KDM7A-DT, CCAR1, KIF18B, COPS7B, CERNA3, UGCG, SFT2D2, PROSER2, TFAP4, CLIC1, RBM28, SH3GLB1, RPS13, JOSD2, NCAPH, UBXN4, UBE2E2, MRPS11, COX7C, RBMX, AFDN-DT, PRMT3, HM13, CABIN1, MND1,
DEPDC1, CEP295, OTUD7A, BUB1B, FTO, STAG1, SNX19, METTL3, FAM227B, NOXO1, ITPR1, E2F2, SCAMP4, MELK, FN3K, NCOA5, RPS20, TMEM69, SNIP1, CSTF3-DT, CRADD, CDCA4, CNTD1, ARMH3, TRA2B,
RALGDS, DYNC2I2, NEUROD4, PRMT7, SNAPC3, STXBP3, NFASC, SMPD3, PARD6G, LIG1, ZNF337, LPXN, RABAC1, VPS26C, SLX9, FBXO38, SMURF1, RAB30, DHX8, MIR4766, ZNF436-AS1, RABGAP1L, ABCA5, MIS18A, CDK5RAP2,
MRPL52, GFER, GNA13, PODXL2, CENPU, RAB30-DT, CHAMP1, MNS1, THUMPD2, AURKAIP1, IKZF3, EML6, LY6S-AS1, XRRA1, ESPL1, TOP3A, SMARCA4, TCEANC2, PEMT, AP2S1, HAUS8, PDE4A, SLC25A12, NF2, PDS5A,
TM2D2, MAPT, KIAA1143, SRRM2, CENPF, MKI67, SLK, PEAK1, UBE2Q2, TYW2, ZNF484, LINC01629, ERP44, HSD11B1L, CENPW, NUDT13, SLC25A22, MFAP1, DAZAP1, ARRDC3, AHSA2P, H4C8, IKBIP, SLC39A3, NSUN5,
ZNF32, CHST10, CHIC2, GRK4, RPS23, RNF227, DIP2A, SDCCAG8, ZNF524, ADORA3, ACP2, KIAA1586, LTAP1, DESI2, ZNF341-AS1, LEMD2, CCDC71, ADAT2, CDK1, CDCA5, ATP13A1, FBXW11, TMTC3, SCG2, TP53BP2,
SETDB1, RFWD3, CEP135, AP4M1, GVQW3, FAAP24, NOP53, CEP57, TMED10, DCAKD, ACACA, GTF2H4, CNOT1, PPP5D1P, NADK2, CDC45, KAT6A, THYN1, LARP4B, TPRKB, SPAST, UCKL1, CYB5R4, CALR3, LPIN2,
ADAT3, GLRA1, SKA1, KCNC3, RPIA, BOD1, BTRC, DHX40, ZNF830, RFX1, SCAF1, SRP19, PHB1, ZNF189, TPCN1, SMCHD1, SAMSN1-AS1, APAF1, MPDU1, CDCA2, USP28
